# bulbourethral gland hypoplasia

Organism: Mus musculus
Source: Mouse Genome Informatics, Mammalian Phenotype annotations of single-gene genotypes

decrease in the number of normal cells in normal arrangement in the bulbourethral gland, typically resulting in decreased size

Genes whose perturbation gives this phenotype (2):
- Lhcgr (luteinizing hormone/choriogonadotropin receptor): Lhcgr<tm1Hht>/Lhcgr<tm1Hht> PMID:15514086
- Nkx3-1 (NK3 homeobox 1): Nkx3-1<tm1Mms>/Nkx3-1<tm1Mms> PMID:10215624

Identifier: MP:0000671
Synonyms: bulbo-urethral gland hypoplasia; Cowper's gland hypoplasia; hypoplastic bulbourethral gland; Mery gland hypoplasia; reduced bulbourethral gland cellularity
Parent terms: is a small bulbourethral gland
